Transcription factor: ZNF75D (zinc finger protein 75D)
Species: Homo sapiens
Database: ChEA3 tissue library, lymphatic
Content: genes co-expressed with the factor in samples of this tissue

Co-expressed genes (300):
RAPGEF6, TNFSF14, RP11-705C15.2, KIT, PTGDR, RAB37, RBL2, KCTD7, GIT2, LTA4H, STN1, IFNL1, SCML4, TMEM229B, INPP4B, BCAS1, BIN2, LEKR1, IL27RA, TRGV9, GPR68, SH2D1B, MPZL3, CBLB, KRT83,
PTPN4, AP1G2, IPCEF1, CASS4, RUNX2, MSX2P1, ZBTB16, IL23R, ABHD13, EFCAB8, AC092566.1, IST1, RARG, TRGC1, TPP2, COL4A4, TIAM1, IFITM1, GIMAP6, FAM120B, BMAL1, TBC1D31, PCID2, LRATD2, SLC4A10,
CALHM2, PIGM, SPN, GIN1, PRAM1, ZNF81, C11orf21, C11orf65, MARK2P4, SCYL3, KLHL28, FAM185BP, KRT86, KLRB1, RP1-131F15.2, C16orf54, TSPAN32, AC002366.3, TRDC, FGD3, CCR6, ELAPOR1, CEP83, ARHGEF6, PIK3CD,
RTKN2, ZFP36L1, ARHGAP15, ARHGAP9, NLRC3, CD300LF, METTL25, RNFT1, OR7M1P, KLF12, PLEKHN1, IL2RG, EXOC8, IL4I1, PDE6G, RP11-217O12.1, LDHAL6CP, SLA, RCBTB2, DDHD1, CDC14A, STK38, TSPYL4, TXK, CD164,
SEPSECS, ALG12, XCL1, HSPBAP1, TNFSF11, KLRF2, YWHAEP7, RP11-160A9.3, PTPN7, MAP3K7, RP3-497J21.1, ATF7IP2, ERAP1, ATAD2B, CD200R1L, PREX1, BCAS2P2, HELZ, LST1, NCOA2, FBXO38, TEC, UBAC2, RPL5P13, TADA1,
PLA2G6, WDFY2, GLIPR2, RP11-673D15.9, FXYD5, TTC31, KLRC4-KLRK1, RP11-157L3.11, C5orf58, CLK3P2, ZKSCAN8, SH3GL1P1, SLFN12L, VWA5A, B3GNT7, TES, IFITM2, HACD4, TNFRSF4, CAPG, LPAR6, TRGV10, COLQ, FAM169A, PTPN22,
SPIN3, CRACR2A, SPINK2, GIMAP2, CAPN12, FGF20, JAML, CDC42, GALC, SNAI3, MARCHF10, SACM1L, AC006033.22, SLC25A40, TRGV7, AC092881.1, RP11-204C16.4, TAS2R14, INPP5B, CD200R1, TMIGD2, TESPA1, GUSBP4, RABGAP1L, EMBP1,
CBLL1, NBPF2P, ELMO2, PLEKHF1, LPAL2, PIGV, NEK10, CD96, ZNF33A, TAPBP, UBE3B, AC013264.1, DHX35, RP11-95M15.2, MTMR8, YWHAZ, RP11-75A9.3, NHERF1, PRR5, RP11-167N4.4, SULT1C5P, CD47, EFHC2, RP11-295B17.6, PPIAP2,
SUCLG2P4, RP11-311B14.1, PRH1, CTC-422A18.2, XCL2, EMP3, GREM1, ANKRD10, TRAPPC11, ABHD15, M6PR, RP4-738P11.3, HEATR5B, RP11-266L9.4, MYO1F, UBR2, ATAD1, KRT8P3, R3HCC1L, RP3-415N12.1, ZSCAN25, SLC35B3, SLC61A1, ENPP1, TRGVB,
TAPBPL, IL1R1, MARCHF6, AL078584.1, IL18RAP, SRGAP3, SLC5A2, SLC35G6, LDAH, GOT2P3, LIF, TRAF3IP3, TBR1, RBPJ, EEF1A1P3, RETREG3, SNX14, PIM2, SELPLG, UBIAD1, COX6A2, STK10, RP11-182I10.2, STK26, PPP1R9A,
KDM4C, AIMP1P2, ACTR3C, SLC7A5P1, LINS1, LATS1, DRC2, RP11-382B18.3, DCUN1D1, RP4-814D15.2, MGAT4A, ZNF764, ESYT1, ARMC2, ACSBG1, SHPRH, RP4-742C19.12, RP11-452D12.1, RP11-214J9.1, QTGAL, CROT, PCIF1, RP11-16E23.4, ACOT8, OR3A1,
TRAF6, DCAF11, UBE4A, SGSH, AK3P5, GPR174, WBP1LP1, TECRL, RP4-781L3.1, DAZAP2, GIMAP7, KIAA0825, PGBD2, KRT81, STK17B, HMGB3P4, TTLL10, ZNF211, RORC, B9D2, MON2, MYD88, KAT7, IL16, KRT8P33
